heterotetrameric polyprenyl diphosphate synthase complex
Rattus norvegicus, Gene Ontology annotations

A heterotetrameric complex located in the mitochondrial inner membrane that possesses polyprenyl diphosphate synthase activity involved in the synthesis of the isoprenoid chain of ubiquinone whose length varies between organisms. In S. pombe it is a heterotetramer of Dlp1 and Dps1.

Identifier: GO:0032478
Parent terms: is a polyprenyl diphosphate synthase complex; is a inner mitochondrial membrane protein complex
Aspect: cellular component
Evidence codes: IEA electronic annotation; ISO sequence orthology

Genes annotated directly (2):
- Pdss1 (decaprenyl diphosphate synthase subunit 1): part of, IEA; ISO
- Pdss2 (decaprenyl diphosphate synthase subunit 2): part of, ISO
